Phenotype: Ureterocele
Species: Homo sapiens
Database: Human Phenotype Ontology gene annotations
Description: A ureterocele is a congenital saccular dilatation of the distal segment of the ureter.
Identifier: HP:0000070
Parent terms: is a Abnormal ureter morphology

Genes with this phenotype in their diseases (32):
- LHX1 (LIM homeobox 1): 17q12 microdeletion syndrome (ORPHA:261265, occasional)
- LAMB3 (laminin subunit beta 3): Severe generalized junctional epidermolysis bullosa (ORPHA:79404, occasional)
- PNKP (polynucleotide kinase 3'-phosphatase): Early infantile developmental and epileptic encephalopathy (ORPHA:1934, very rare)
- SLC25A22 (solute carrier family 25 member 22): Early infantile developmental and epileptic encephalopathy (ORPHA:1934, very rare)
- PIGQ (phosphatidylinositol glycan anchor biosynthesis class Q): Early infantile developmental and epileptic encephalopathy (ORPHA:1934, very rare)
- GRM7 (glutamate metabotropic receptor 7): Early infantile developmental and epileptic encephalopathy (ORPHA:1934, very rare)
- SCN2A (sodium voltage-gated channel alpha subunit 2): Early infantile developmental and epileptic encephalopathy (ORPHA:1934, very rare)
- DMXL2 (Dmx like 2): Early infantile developmental and epileptic encephalopathy (ORPHA:1934, very rare)
- LAMA3 (laminin subunit alpha 3): Severe generalized junctional epidermolysis bullosa (ORPHA:79404, occasional)
- CASK (calcium/calmodulin dependent serine protein kinase): Early infantile developmental and epileptic encephalopathy (ORPHA:1934, very rare)
- RHOBTB2 (Rho related BTB domain containing 2): Early infantile developmental and epileptic encephalopathy (ORPHA:1934, very rare)
- SLC32A1 (solute carrier family 32 member 1): Early infantile developmental and epileptic encephalopathy (ORPHA:1934, very rare)
- CACNA1E (calcium voltage-gated channel subunit alpha1 E): Early infantile developmental and epileptic encephalopathy (ORPHA:1934, very rare)
- SIK1 (salt inducible kinase 1): Early infantile developmental and epileptic encephalopathy (ORPHA:1934, very rare)
- PLEC (plectin): Epidermolysis bullosa simplex with pyloric atresia (ORPHA:158684, occasional)
- ITGB4 (integrin subunit beta 4): Junctional epidermolysis bullosa with pyloric atresia (ORPHA:79403, frequent); Epidermolysis bullosa simplex with pyloric atresia (ORPHA:158684, occasional)
- ITGA6 (integrin subunit alpha 6): Junctional epidermolysis bullosa with pyloric atresia (ORPHA:79403, frequent)
- CDKL5 (cyclin dependent kinase like 5): Early infantile developmental and epileptic encephalopathy (ORPHA:1934, very rare)
- LGI1 (leucine rich glioma inactivated 1): Early infantile developmental and epileptic encephalopathy (ORPHA:1934, very rare)
- GNAO1 (G protein subunit alpha o1): Early infantile developmental and epileptic encephalopathy (ORPHA:1934, very rare)
- MAPRE2 (microtubule associated protein RP/EB family member 2): skin creases, congenital symmetric circumferential, 2 (OMIM:616734, 1/4)
- TP63 (tumor protein p63): ectrodactyly, ectodermal dysplasia, and cleft lip-palate syndrome 3 (OMIM:604292)
- ARX (aristaless related homeobox): Early infantile developmental and epileptic encephalopathy (ORPHA:1934, very rare)
- LAMC2 (laminin subunit gamma 2): Severe generalized junctional epidermolysis bullosa (ORPHA:79404, occasional)
- TRIM8 (tripartite motif containing 8): Early infantile developmental and epileptic encephalopathy (ORPHA:1934, very rare)
- HNF1B (HNF1 homeobox B): 17q12 microdeletion syndrome (ORPHA:261265, occasional)
- NEUROD2 (neuronal differentiation 2): Early infantile developmental and epileptic encephalopathy (ORPHA:1934, very rare)
- GRIN1 (glutamate ionotropic receptor NMDA type subunit 1): Early infantile developmental and epileptic encephalopathy (ORPHA:1934, very rare)
- KCNA1 (potassium voltage-gated channel subfamily A member 1): Early infantile developmental and epileptic encephalopathy (ORPHA:1934, very rare)
- SCN1B (sodium voltage-gated channel beta subunit 1): Early infantile developmental and epileptic encephalopathy (ORPHA:1934, very rare)
- PIGP (phosphatidylinositol glycan anchor biosynthesis class P): Early infantile developmental and epileptic encephalopathy (ORPHA:1934, very rare)
- PEX6 (peroxisomal biogenesis factor 6): peroxisome biogenesis disorder 4B (OMIM:614863)
